# Pulmonary valve defects

Organism: Homo sapiens
Source: Human Phenotype Ontology gene annotations

Any defect in the valve connecting the heart and the pulmonary artery.

Genes with this phenotype in their diseases (1):
- KIF7 (kinesin family member 7): acrocallosal syndrome (OMIM:200990)

Identifier: HP:0005148
Parent terms: is a Abnormal pulmonary valve morphology
